# (2S)-2-aminobutanoate:2-oxoglutarate transaminase activity

Organism: Gallus gallus
Source: Gene Ontology annotations
Aspect: molecular function
Evidence codes: IEA electronic annotation; ISS sequence or structural similarity

Catalysis of the reaction: (2S)-2-aminobutanoate + 2-oxoglutarate = 2-oxobutanoate + L-glutamate.

Genes annotated directly (1):
- GOT1 (glutamic-oxaloacetic transaminase 1): enables, ISS; IEA

Identifier: GO:0120554
Synonyms: 2-aminobutanoate transaminase activity
Parent terms: is a transaminase activity
